Organism: Mus musculus
Source: Gene Ontology annotations
Aspect: biological process
Evidence codes: IEA electronic annotation; IMP mutant phenotype; ISO sequence orthology

Genes annotated directly (4):
- Myocd (myocardin): acts upstream of or within, IMP (results in development of detrusor muscle of bladder) PMID:21357509 | involved in, IEA; ISO
- Rbp4 (retinol binding protein 4, plasma): involved in, IMP PMID:15994349
- Upk3a (uroplakin 3A): acts upstream of or within, IMP (results in development of bladder) PMID:12388410
- Wnt5a (WNT family member 5A): acts upstream of or within, IMP (results in development of bladder) PMID:18804104

GO term: urinary bladder development
The process whose specific outcome is the progression of the urinary bladder over time, from its formation to the mature structure. The urinary bladder is an elastic, muscular sac situated in the anterior part of the pelvic cavity in which urine collects before excretion.
Identifier: GO:0060157
Parent terms: is a animal organ development; part of renal system development
